MP:0009288 increased epididymal fat pad weight
Mus musculus, Enrichr library MGI Mammalian Phenotype 2017

Set type: genes associated with a phenotype

Genes (20):
Tlr5, Acer1, Cspg4, Fabp2, Serpina12, Pik3c2g, Kdm3a, Wdr13, Ank2, Npy6r, Tbc1d4, Ncor2, Brd2, Esr1, Thra, Npy1r, Kmt2b, Osmr, Hdc, Mapk8
